MDM38
Saccharomyces cerevisiae, YeastEnrichr library PPI Hubs BioGRID 2018

Set type: interaction partners of the named gene

Genes (72):
ATP6, BFR1, COB, COR1, COX1, COX2, COX3, COX4, DHH1, ESA1, IMG1, IMG2, MBA1, MIC10, MRP17, MRP2, MRP20, MRP4, MRP49, MRP51, MRPL1, MRPL10, MRPL11, MRPL13, MRPL15,
MRPL16, MRPL17, MRPL20, MRPL22, MRPL23, MRPL24, MRPL25, MRPL27, MRPL28, MRPL3, MRPL35, MRPL36, MRPL38, MRPL39, MRPL4, MRPL40, MRPL49, MRPL51, MRPL7, MRPL8, MRPL9, MRPS16, MRPS17, MRPS18, MRPS28,
MRPS35, MRPS5, MRPS9, NAM9, OLI1, PET123, PUF3, RML2, RSM10, RSM18, RSM22, RSM23, RSM24, RSM26, RSM27, SSC1, SWS2, TOM1, UBC, VAR1, YLH47, YML6
